dolichol phosphate mannose biosynthetic process
Canis lupus familiaris, Gene Ontology annotations

The chemical reactions and pathways resulting in the formation of dolichol phosphate mannose.

Identifier: GO:0180047
Synonyms: Dol-P-Man biosynthesis; dolichol phosphate mannose biosynthesis; dolichol-P-mannose biosynthesis
Parent terms: is a phospholipid biosynthetic process; is a glycolipid biosynthetic process; is a terpenoid biosynthetic process
Aspect: biological process
Evidence codes: IEA electronic annotation

Genes annotated directly (2):
- DPM1 (dolichyl-phosphate mannosyltransferase subunit 1, catalytic): involved in, IEA
- DPM2 (dolichyl-phosphate mannosyltransferase subunit 2, regulatory): involved in, IEA
